Organism: Candida albicans SC5314
Source: Gene Ontology annotations
Aspect: molecular function
Evidence codes: IEA electronic annotation

Genes annotated directly (2):
- ARG3: enables, IEA
- URA2 (bifunctional carbamoylphosphate synthetase/aspartate transcarbamylase): enables, IEA

GO term: carboxyl- or carbamoyltransferase activity
Catalysis of the transfer of a carboxyl- or carbamoyl group from one compound (donor) to another (acceptor).
Identifier: GO:0016743
Synonyms: carboxyl- and carbamoyltransferase activity
Parent terms: is a transferase activity, transferring one-carbon groups
Child terms with annotated genes: aspartate carbamoyltransferase activity (1); ornithine carbamoyltransferase activity (1)
